cfa-miR-152
Canis lupus familiaris, miRDB v6.0

Method: targets predicted by MirTarget, scored from 50 to 100; a score above 80 is most likely real

Predicted targets, score 80 to 90 (82):
- GAPVD1 (GTPase activating protein and VPS9 domains 1)
- NOVA1 (NOVA alternative splicing regulator 1)
- KIF14 (kinesin family member 14)
- SLC2A1 (solute carrier family 2 member 1)
- DIPK2A (divergent protein kinase domain 2A)
- RMND5A (required for meiotic nuclear division 5 homolog A)
- USP33 (ubiquitin specific peptidase 33)
- UBE2K (ubiquitin conjugating enzyme E2 K)
- STARD13 (StAR related lipid transfer domain containing 13)
- EPHA6 (EPH receptor A6)
- ARFIP1 (ADP ribosylation factor interacting protein 1)
- IL6ST (interleukin 6 cytokine family signal transducer)
- SNAP91 (synaptosome associated protein 91)
- B4GALT6 (beta-1,4-galactosyltransferase 6)
- LRRC18 (leucine rich repeat containing 18)
- GPKOW (G-patch domain and KOW motifs)
- SIK1 (salt inducible kinase 1)
- CABP7 (calcium binding protein 7)
- CA12 (carbonic anhydrase 12)
- USP48 (ubiquitin specific peptidase 48)
- TNRC6C (trinucleotide repeat containing adaptor 6C)
- MMD (monocyte to macrophage differentiation associated)
- UBE2D3 (ubiquitin conjugating enzyme E2 D3)
- OTUD4 (OTU deubiquitinase 4)
- KIAA1217 (KIAA1217)
- CHUK (component of inhibitor of nuclear factor kappa B kinase complex)
- BMP2K (BMP2 inducible kinase)
- ARHGEF12 (Rho guanine nucleotide exchange factor 12)
- ING2 (inhibitor of growth family member 2)
- ARF4 (ADP ribosylation factor 4)
- ARPP19 (cAMP regulated phosphoprotein 19)
- SNX27 (sorting nexin 27)
- HBS1L (HBS1 like translational GTPase)
- VCF1 (VCP nuclear cofactor family member 1)
- TENT2 (terminal nucleotidyltransferase 2)
- PDK4 (pyruvate dehydrogenase kinase 4)
- NRARP (NOTCH regulated ankyrin repeat protein)
- NOL4 (nucleolar protein 4)
- GNB5 (G protein subunit beta 5)
- MAP3K4 (mitogen-activated protein kinase kinase kinase 4)
- EYA3 (EYA transcriptional coactivator and phosphatase 3)
- DOCK6 (dedicator of cytokinesis 6)
- PRKAA2 (protein kinase AMP-activated catalytic subunit alpha 2)
- ACVR1 (activin A receptor type 1)
- ARRDC3 (arrestin domain containing 3)
- NPTX1 (neuronal pentraxin 1)
- XPO4 (exportin 4)
- ITSN2 (intersectin 2)
- NRP1 (neuropilin 1)
- LOC611908 (phosphorylated adapter RNA export protein-like)
- MAFG (MAF bZIP transcription factor G)
- FMR1 (Fragile X messenger ribonucleoprotein 1)
- AKAP12 (A-kinase anchoring protein 12)
- HIVEP1 (HIVEP zinc finger 1)
- ATP7A (ATPase copper transporting alpha)
- FBXL19 (F-box and leucine rich repeat protein 19)
- RNF38 (ring finger protein 38)
- ESR1 (estrogen receptor 1)
- ROBO1 (roundabout guidance receptor 1)
- YWHAB (tyrosine 3-monooxygenase/tryptophan 5-monooxygenase activation protein beta)
- LRRC41 (leucine rich repeat containing 41)
- GPM6A (glycoprotein M6A)
- HACD3 (3-hydroxyacyl-CoA dehydratase 3)
- LYSMD2 (LysM domain containing 2)
- DMXL1 (Dmx like 1)
- CCDC6 (coiled-coil domain containing 6)
- C32H4orf17 (chromosome 32 C4orf17 homolog)
- MRPS10 (mitochondrial ribosomal protein S10)
- RUBCN (rubicon autophagy regulator)
- TIMM10B (translocase of inner mitochondrial membrane 10B)
- LZIC (leucine zipper and CTNNBIP1 domain containing)
- SAMTOR (S-adenosylmethionine sensor upstream of mTORC1)
- RASSF8 (Ras association domain family member 8)
- TRIB3 (tribbles pseudokinase 3)
- ITGA5 (integrin subunit alpha 5)
- SYNJ1 (synaptojanin 1)
- PPP1R10 (protein phosphatase 1 regulatory subunit 10)
- BTAF1 (B-TFIID TATA-box binding protein associated factor 1)
- NIPA2 (NIPA magnesium transporter 2)
- CCNF (cyclin F)
- ESRRG (estrogen related receptor gamma)
- GRID2 (glutamate ionotropic receptor delta type subunit 2)

Predicted targets, score 90 to 100 (48):
- TBCK (TBC1 domain containing kinase)
- C1GALT1 (core 1 synthase, glycoprotein-N-acetylgalactosamine 3-beta-galactosyltransferase 1)
- ERRFI1 (ERBB receptor feedback inhibitor 1)
- LMTK2 (lemur tyrosine kinase 2)
- FXR1 (FMR1 autosomal homolog 1)
- CDC14A (cell division cycle 14A)
- ATP11A (ATPase phospholipid transporting 11A)
- S1PR1 (sphingosine-1-phosphate receptor 1)
- OSBPL11 (oxysterol binding protein like 11)
- PLAA (phospholipase A2 activating protein)
- ZDHHC7 (zinc finger DHHC-type palmitoyltransferase 7)
- HOMER1 (homer scaffold protein 1)
- DENND4C (DENN domain containing 4C)
- MAOA (monoamine oxidase A)
- NCOA1 (nuclear receptor coactivator 1)
- ADGRB3 (adhesion G protein-coupled receptor B3)
- BICC1 (BicC family RNA binding protein 1)
- STAM (signal transducing adaptor molecule)
- ARL6IP1 (ARL6 interacting reticulophagy regulator 1)
- GPATCH8 (G-patch domain containing 8)
- MACIR (macrophage immunometabolism regulator)
- TMEM9B (TMEM9 domain family member B)
- UHMK1 (U2AF homology motif kinase 1)
- NUP107 (nucleoporin 107)
- KIAA0232 (KIAA0232)
- SGCB (sarcoglycan beta)
- INO80 (INO80 complex ATPase subunit)
- OBI1 (ORC ubiquitin ligase 1)
- ERBB3 (erb-b2 receptor tyrosine kinase 3)
- RALBP1 (ralA binding protein 1)
- PPP6R1 (protein phosphatase 6 regulatory subunit 1)
- CBLB (Cbl proto-oncogene B)
- AKAP1 (A-kinase anchoring protein 1)
- GTF2H1 (general transcription factor IIH subunit 1)
- BTBD3 (BTB domain containing 3)
- ZFP90 (ZFP90 zinc finger protein)
- DNMT1 (DNA methyltransferase 1)
- WNT1 (Wnt family member 1)
- CDS1 (CDP-diacylglycerol synthase 1)
- TBL1XR1 (TBL1X/Y related 1)
- ANKS1B (ankyrin repeat and sterile alpha motif domain containing 1B)
- SZRD1 (SUZ RNA binding domain containing 1)
- ABCB7 (ATP binding cassette subfamily B member 7)
- NPEPL1 (aminopeptidase like 1)
- RAB34 (RAB34, member RAS oncogene family)
- CYB5R4 (cytochrome b5 reductase 4)
- ZFYVE26 (zinc finger FYVE-type containing 26)
- PHF3 (PHD finger protein 3)

Transcript models since retired from RefSeq, score 80 or more (260):
XM_003435497, XM_003639101, XM_005615522, XM_005616180, XM_005616182, XM_005616183, XM_005616993, XM_005616994, XM_005616998, XM_005616999, XM_005617095, XM_005617096, XM_005617097, XM_005617203, XM_005618446, XM_005619784, XM_005619829, XM_005620305, XM_005620781, XM_005620896, XM_005621261, XM_005621399, XM_005621401, XM_005621402, XM_005621403,
XM_005621404, XM_005621830, XM_005621834, XM_005621835, XM_005621856, XM_005621857, XM_005621858, XM_005622797, XM_005622916, XM_005623083, XM_005623379, XM_005623558, XM_005623743, XM_005624392, XM_005624393, XM_005624394, XM_005624395, XM_005624709, XM_005624820, XM_005624950, XM_005625596, XM_005626666, XM_005626810, XM_005626811, XM_005626812,
XM_005626815, XM_005626816, XM_005626996, XM_005627014, XM_005627015, XM_005627034, XM_005627035, XM_005627037, XM_005627039, XM_005627095, XM_005627992, XM_005628961, XM_005628962, XM_005629035, XM_005629310, XM_005629350, XM_005629352, XM_005629353, XM_005630200, XM_005631190, XM_005631933, XM_005632037, XM_005632038, XM_005632039, XM_005632905,
XM_005633267, XM_005635472, XM_005636806, XM_005636889, XM_005637407, XM_005638414, XM_005638751, XM_005638752, XM_005639439, XM_005639441, XM_005639835, XM_005639837, XM_005639941, XM_005640037, XM_005640038, XM_005640040, XM_005640195, XM_005640281, XM_005640282, XM_005640284, XM_005641194, XM_005641251, XM_005641349, XM_014106904, XM_014107070,
XM_014107071, XM_014107182, XM_014107183, XM_014107184, XM_014107367, XM_014107399, XM_014107400, XM_014108542, XM_014108543, XM_014108544, XM_014108545, XM_014108546, XM_014108555, XM_014109010, XM_014109360, XM_014109396, XM_014109543, XM_014109570, XM_014109679, XM_014109680, XM_014109681, XM_014109682, XM_014109683, XM_014109750, XM_014109751,
XM_014109752, XM_014109753, XM_014109754, XM_014109756, XM_014110113, XM_014110114, XM_014110115, XM_014110116, XM_014110117, XM_014110119, XM_014110135, XM_014110380, XM_014110382, XM_014110615, XM_014110797, XM_014110802, XM_014110812, XM_014110816, XM_014110904, XM_014111181, XM_014111182, XM_014111183, XM_014111184, XM_014111185, XM_014111186,
XM_014111187, XM_014111188, XM_014111189, XM_014111190, XM_014111191, XM_014111192, XM_014111193, XM_014111194, XM_014111315, XM_014111319, XM_014111599, XM_014111766, XM_014111852, XM_014111854, XM_014112250, XM_014112812, XM_014112814, XM_014113449, XM_014113922, XM_014114124, XM_014114137, XM_014114367, XM_014114386, XM_014114535, XM_014114536,
XM_014114774, XM_014114775, XM_014114776, XM_014114777, XM_014114778, XM_014115400, XM_014115402, XM_014115995, XM_014116018, XM_014116019, XM_014116334, XM_014116424, XM_014116517, XM_014116518, XM_014116675, XM_014117060, XM_014117062, XM_014117064, XM_014117671, XM_014117787, XM_014117861, XM_014118016, XM_014118017, XM_014118018, XM_014118019,
XM_014118027, XM_014118028, XM_014118210, XM_014119283, XM_014119494, XM_014119495, XM_014119496, XM_014119565, XM_014119578, XM_014120343, XM_014120567, XM_014121103, XM_014121284, XM_014121367, XM_014121535, XM_014121703, XM_014121707, XM_014121712, XM_014121715, XM_014121721, XM_014121726, XM_014121728, XM_014121733, XM_014121740, XM_014121742,
XM_014121754, XM_014121757, XM_014122018, XM_014122102, XM_014122194, XM_014122195, XM_014122196, XM_014122492, XM_014122493, XM_014122494, XM_014122495, XM_014122496, XM_014122497, XM_014122498, XM_014122672, XM_014122673, XM_531667, XM_532891, XM_535985, XM_537487, XM_537978, XM_538509, XM_539446, XM_544814, XM_544843,
XM_547086, XM_547247, XM_547259, XM_547512, XM_549615, XM_843419, XM_844605, XM_845041, XM_846266, XM_847779
